Amaurosis Fugax
Homo sapiens, DisGeNET, all sources

UMLS: C0149793
Class: Sign or Symptom

Score 0.1 to 0.3 (44):
JAK2 ADRA2B BMPR1A CALR CTNND2 MSH6 HLA-B IL12B KRAS EPCAM MLH1 MPL MSH2 MT-CO1 MT-CO2 MT-CO3 MT-ND1 MT-ND4 MT-ND5 MT-ND6 MT-TF MT-TH MT-TL1 MT-TQ MT-TS1
MT-TS2 MT-TW NOTCH3 PIK3CA PMS1 PMS2 RPS20 CNTN2 MLX TGFBR2 TP53 SH2B3 FAN1 PTPN22 MLH3 ADA2 TET2 SEMA4A SAMD12

Score below 0.1, mostly text-mined (5):
- F2 (coagulation factor II, thrombin)
- F5 (coagulation factor V)
- GIP (gastric inhibitory polypeptide)
- MMP1 (matrix metallopeptidase 1)
- SPP1 (secreted phosphoprotein 1)
